MED26 (mediator complex subunit 26) (part 2 of 3)
Homo sapiens, TFLink, small- and large-scale evidence

Targets, continued:
GRAMD2A, GRAMD4, GRB14, GRB2, GRHL1, GRHL3, GRHPR, GRID1, GRIK1, GRINA, GRIP1, GRIPAP1, GRK3, GRK4, GRK5, GRN, GRPEL1, GRPEL2, GRSF1, GRWD1, GRXCR2, GSAP, GSDMA, GSDMC, GSE1,
GSK3A, GSK3B, GSKIP, GSN, GSPT1, GSPT2, GSR, GSS, GSTA4, GSTCD, GSTM4, GSTO2, GSTP1, GSTZ1, GSX2, GTF2A1, GTF2A2, GTF2B, GTF2E1, GTF2E2, GTF2F1, GTF2F2, GTF2H1, GTF2H2C, GTF2H3,
GTF2H4, GTF2H5, GTF2I, GTF2IRD1, GTF3A, GTF3C1, GTF3C2, GTF3C3, GTF3C4, GTF3C5, GTF3C6, GTPBP2, GTPBP3, GTPBP8, GTSE1, GUCD1, GUCY1A2, GUF1, GUK1, GUSB, GVQW3, GXYLT1, GXYLT2, GYG1, GYS1,
GZF1, H1-0, H1-1, H1-10, H1-2, H1-4, H2AC11, H2AC12, H2AC14, H2AC18, H2AC20, H2AC21, H2AC4, H2AC6, H2AC7, H2AX, H2AZ1, H2AZ2, H2BC11, H2BC12, H2BC13, H2BC14, H2BC21, H2BC4, H2BC5,
H3-3A, H3C1, H4C1, H6PD, HABP4, HACD1, HACD2, HACD3, HACE1, HACL1, HACL2, HADH, HADHA, HAGH, HAP1, HAPLN1, HAPSTR1, HARBI1, HARS1, HARS2, HAS2, HASPIN, HAT1, HAUS1, HAUS2,
HAUS4, HAUS6, HAUS7, HAUS8, HAVCR2, HAX1, HBEGF, HBP1, HCFC1, HCFC1R1, HCFC2, HCN1, HCST, HDAC1, HDAC3, HDAC4, HDAC5, HDAC6, HDAC7, HDAC8, HDAC9, HDGF, HDGFL3, HDHD2, HEATR1,
HEATR5A, HEATR5B, HEATR6, HEBP1, HECA, HECTD1, HECTD3, HECTD4, HECW2, HELB, HELLS, HELQ, HELZ, HELZ2, HEMK1, HEMK2, HENMT1, HERC1, HERC3, HERC4, HERC6, HERPUD1, HERPUD2, HES1, HESX1,
HEXA, HEXB, HEXD, HEXIM1, HEXIM2, HEY1, HFM1, HGH1, HGSNAT, HHAT, HIBADH, HIBCH, HIF1A, HIF1AN, HIGD1A, HIGD2A, HIGD2B, HIKESHI, HILPDA, HINFP, HINT3, HIP1, HIP1R, HIPK1, HIPK2,
HIPK3, HIRA, HIRIP3, HIVEP3, HJURP, HJV, HK2, HLA-DMA, HLCS, HLTF, HM13, HMBOX1, HMBS, HMCES, HMCN1, HMG20A, HMGA1, HMGA2, HMGB1, HMGB2, HMGCL, HMGCLL1, HMGCS1, HMGN2, HMGN4,
HMGXB4, HMMR, HMX2, HMX3, HNF4G, HNRNPA0, HNRNPA1, HNRNPA2B1, HNRNPA3, HNRNPAB, HNRNPC, HNRNPD, HNRNPDL, HNRNPF, HNRNPH1, HNRNPH2, HNRNPH3, HNRNPK, HNRNPL, HNRNPM, HNRNPR, HNRNPU, HNRNPUL1, HNRNPUL2, HNRNPUL2-BSCL2,
HOATZ, HOMER1, HOMER2, HOMER3, HOMEZ, HOOK3, HOXA1, HOXA4, HOXB13, HOXB3, HOXB6, HOXB9, HOXC13, HOXC4, HOXC9, HOXD1, HOXD3, HOXD8, HOXD9, HP1BP3, HPCAL1, HPF1, HPS1, HPS3, HPS4,
HPS5, HPS6, HRCT1, HRH1, HRH3, HROB, HS1BP3, HS2ST1, HS3ST5, HSBP1, HSCB, HSD11B1L, HSD17B10, HSD17B11, HSD17B14, HSD17B4, HSD17B6, HSDL1, HSDL2, HSF1, HSF2, HSF2BP, HSF5, HSP90AA1, HSP90AB1,
HSP90B1, HSPA12A, HSPA13, HSPA14, HSPA1A, HSPA1B, HSPA4, HSPA5, HSPA8, HSPA9, HSPB1, HSPB6, HSPB9, HSPBAP1, HSPE1, HSPE1-MOB4, HSPG2, HSPH1, HTATIP2, HTATSF1, HTD2, HTR1D, HTRA1, HTRA2, HTRA3,
HTT, HUNK, HUS1, HUWE1, HYAL2, HYAL3, HYCC1, HYCC2, HYKK, HYLS1, HYOU1, HYPK, IARS1, IARS2, IBA57, IBTK, ICAM1, ICE1, ICE2, ICMT, ID1, ID2, ID3, ID4, IDE,
IDH1, IDH2, IDH3A, IDH3B, IDH3G, IDI1, IDNK, IDUA, IER2, IER3, IER3IP1, IER5, IER5L, IFFO2, IFI16, IFI6, IFIH1, IFIT5, IFNAR1, IFNAR2, IFNGR1, IFRD1, IFT122, IFT140, IFT20,
IFT22, IFT25, IFT27, IFT38, IFT52, IFT54, IFT56, IFT70A, IFT70B, IFT74, IFT80, IFT81, IFT88, IFTAP, IGBP1, IGDCC4, IGF1R, IGF2BP1, IGF2BP2, IGF2R, IGFBP5, IGFBP7, IGFBPL1, IGHMBP2, IGKV2D-40,
IGLJ7, IGLON5, IGLV3-19, IGLV4-3, IGLV9-49, IGSF9, IGSF9B, IKBIP, IKBKB, IKBKE, IKBKG, IKZF4, IKZF5, IL10RB, IL11, IL13RA1, IL17B, IL17RA, IL17RC, IL18, IL1R1, IL1RAP, IL22RA1, IL23A, IL2RB,
IL32, IL4I1, IL5, IL5RA, IL6R, IL6ST, IL7R, ILDR2, ILF2, ILF3, ILK, ILKAP, ILRUN, IMMP1L, IMMP2L, IMMT, IMP3, IMP4, IMPA1, IMPA2, IMPACT, IMPDH2, INAFM1, INAFM2, INAVA,
INCENP, INF2, ING1, ING2, ING3, ING4, ING5, INHBE, INIP, INKA2, INO80, INO80B, INO80B-WBP1, INO80C, INO80E, INPP1, INPP4A, INPP4B, INPP5A, INPP5B, INPP5E, INPP5F, INPP5J, INPP5K, INPPL1,
INSIG1, INSIG2, INSL4, INSR, INTS1, INTS10, INTS11, INTS12, INTS13, INTS14, INTS15, INTS2, INTS4, INTS5, INTS6L, INTS7, INTS8, INTS9, INVS, IP6K1, IP6K2, IPMK, IPO11, IPO13, IPO4,
IPO5, IPO7, IPO8, IPO9, IPPK, IQCB1, IQCC, IQCE, IQCH, IQGAP1, IQGAP3, IQSEC2, IRAK1, IRAK1BP1, IRAK2, IRAK4, IREB2, IRF1, IRF2, IRF2BP1, IRF2BP2, IRF2BPL, IRF3, IRF8, IRGQ,
IRS1, IRX5, ISCA1, ISCA2, ISCU, ISG20L2, ISL2, ISM2, ISOC1, ISOC2, IST1, ISY1, ITCH, ITFG2, ITGA1, ITGA2, ITGA3, ITGA5, ITGA7, ITGAV, ITGB1, ITGB1BP1, ITGB3, ITGB3BP, ITGB4,
ITGB8, ITGBL1, ITK, ITLN2, ITM2B, ITM2C, ITPKA, ITPKC, ITPR1, ITPR2, ITPRID2, ITPRIP, ITPRIPL2, ITSN1, ITSN2, IVD, IVNS1ABP, IWS1, IZUMO4, JADE1, JADE2, JAG1, JAG2, JAGN1, JAK1,
JAK2, JAK3, JAKMIP1, JAKMIP2, JAM2, JARID2, JDP2, JKAMP, JMJD1C, JMJD4, JMJD6, JMJD7, JMJD8, JMY, JOSD1, JOSD2, JPH2, JPH3, JPH4, JPT2, JRK, JRKL, JSRP1, JTB, JUN,
JUNB, JUND, KANK1, KANK2, KANSL1L, KANSL2, KANSL3, KANTR, KARS1, KAT14, KAT2A, KAT5, KAT6A, KAT6B, KAT7, KAT8, KATNAL1, KATNAL2, KATNB1, KATNBL1, KATNIP, KAZALD1, KBTBD3, KBTBD4, KBTBD6,
KBTBD8, KCMF1, KCNA1, KCNA3, KCNA6, KCNAB3, KCNB2, KCNC3, KCNC4, KCND1, KCND3, KCNG1, KCNG3, KCNH1, KCNH3, KCNH5, KCNH8, KCNJ15, KCNK1, KCNK12, KCNK13, KCNK5, KCNK6, KCNMB4, KCNN1,
KCNN4, KCNV1, KCTD10, KCTD11, KCTD12, KCTD13, KCTD14, KCTD15, KCTD16, KCTD17, KCTD19, KCTD20, KCTD21, KCTD3, KCTD5, KCTD6, KCTD7, KCTD8, KCTD9, KDELR1, KDELR2, KDELR3, KDM1A, KDM2A, KDM3B,
KDM4A, KDM4B, KDM4D, KDM5A, KDM5B, KDM5C, KDM6A, KDM6B, KDM8, KDR, KDSR, KEAP1, KGD4, KHDC1, KHDC4, KHDRBS1, KHDRBS2, KHDRBS3, KHK, KHNYN, KHSRP, KIAA0040, KIAA0319L, KIAA0513, KIAA0586,
KIAA0753, KIAA0825, KIAA1143, KIAA1191, KIAA1328, KIAA1549L, KIAA1586, KIAA1614, KIAA1671, KIAA1958, KIAA2013, KICS2, KIDINS220, KIF11, KIF13B, KIF14, KIF15, KIF16B, KIF18A, KIF18B, KIF1B, KIF1C, KIF20A, KIF20B, KIF21A,
KIF22, KIF23, KIF27, KIF2A, KIF2C, KIF3A, KIF3B, KIF3C, KIF4A, KIF5A, KIF5B, KIF5C, KIF6, KIF7, KIF9, KIFBP, KIFC1, KIFC2, KIN, KIRREL1, KISS1, KITLG, KLC1, KLC2, KLC4,
KLF10, KLF16, KLF2, KLF3, KLF4, KLF6, KLHDC1, KLHDC10, KLHDC2, KLHDC3, KLHDC4, KLHDC8B, KLHL11, KLHL12, KLHL17, KLHL18, KLHL2, KLHL20, KLHL22, KLHL23, KLHL25, KLHL27, KLHL29, KLHL32, KLHL36,
KLHL40, KLHL42, KLHL5, KLHL7, KLHL8, KLHL9, KLK13, KLK6, KLLN, KLRG1, KMT2A, KMT2B, KMT2D, KMT2E, KMT5A, KMT5B, KNL1, KNOP1, KNSTRN, KNTC1, KPNA1, KPNA2, KPNA3, KPNA4, KPNA5,
KPNA6, KPNB1, KPTN, KRABD2, KRABD3, KRABD4, KRABD5, KRAS, KRCC1, KREMEN1, KREMEN2, KRIT1, KRR1, KRT10, KRT10-AS1, KRT17, KRT7, KRT8, KRT80, KRTAP10-5, KRTCAP2, KSR1, KSR2, KTI12, KTN1,
KXD1, KYAT1, KYAT3, L2HGDH, L3HYPDH, L3MBTL2, L3MBTL4, LACC1, LACTB, LACTB2, LAGE3, LAMA2, LAMA5, LAMB1, LAMB2, LAMB3, LAMC1, LAMC2, LAMC3, LAMP1, LAMTOR1, LAMTOR2, LAMTOR3, LAMTOR4, LAMTOR5,
LANCL2, LAP3, LAPTM4A, LARP1B, LARP4, LARP4B, LARP6, LARP7, LARS1, LARS2, LAS1L, LASP1, LAT, LAT2, LATS1, LATS2, LAYN, LBH, LBHD1, LBHD2, LBX2, LCA5, LCA5L, LCE1F, LCLAT1,
LCMT1, LCMT2, LCOR, LCORL, LCP1, LCTL, LDAF1, LDAH, LDB1, LDHA, LDHB, LDHC, LDLR, LDLRAD3, LDLRAP1, LEMD2, LEMD3, LEO1, LEPR, LEPROT, LEPROTL1, LETM1, LETM2, LETMD1, LGALS1,
LGALS3BP, LGALSL, LGMN, LGR4, LGR5, LHFPL3, LHFPL5, LHFPL6, LHPP, LHX4, LIAS, LIAT1, LIG1, LIG3, LIG4, LIMA1, LIMCH1, LIMD1, LIMK1, LIMK2, LIMS1, LIMS2, LIN52, LIN54, LIN7A,
LIN7B, LIN7C, LIN9, LINC02961, LIPA, LIPT1, LIPT2, LIX1L, LLPH, LMAN2, LMAN2L, LMBR1, LMBR1L, LMBRD1, LMBRD2, LMCD1, LMF2, LMLN, LMNA, LMNB1, LMNB2, LMO4, LMOD1, LMTK1, LMTK2,
LMTK3, LNP1, LNPEP, LNX1, LNX2, LOC112694756, LONP1, LONP2, LONRF1, LOX, LOXL4, LPCAT1, LPCAT3, LPCAT4, LPGAT1, LPIN2, LPXN, LRATD2, LRBA, LRCH1, LRCH3, LRCH4, LRFN2, LRFN4, LRIG2,
LRIG3, LRP1, LRP11, LRP12, LRP2BP, LRP3, LRP4, LRP5L, LRP6, LRPAP1, LRPPRC, LRR1, LRRC1, LRRC14, LRRC20, LRRC23, LRRC24, LRRC27, LRRC28, LRRC3, LRRC36, LRRC37A3, LRRC3B, LRRC40, LRRC41,
LRRC42, LRRC45, LRRC46, LRRC47, LRRC49, LRRC57, LRRC58, LRRC59, LRRC63, LRRC7, LRRC75B, LRRC8A, LRRC8B, LRRC8C, LRRC8D, LRRC8E, LRRC9, LRRCC1, LRRFIP1, LRRFIP2, LRRIQ3, LRRK1, LRRK2, LRRN1, LRSAM1,
LRTOMT, LRWD1, LSG1, LSM1, LSM10, LSM11, LSM12, LSM14A, LSM14B, LSM3, LSM4, LSM5, LSM6, LSM7, LSM8, LSR, LSS, LTAP1, LTBP1, LTBP2, LTBP3, LTBP4, LTN1, LTO1, LTV1,
LUC7L, LUC7L2, LUC7L3, LURAP1, LUZP1, LUZP2, LVRN, LY6K, LY86, LYAR, LYN, LYPD5, LYPD6, LYPLA1, LYPLA2, LYPLAL1, LYRM2, LYRM4, LYRM7, LYRM9, LYSET, LYSMD1, LYSMD3, LYSMD4, LZIC,
LZTFL1, LZTR1, LZTS1, LZTS3, M6PR, MACIR, MACO1, MACROD1, MACROD2, MACROH2A1, MACROH2A2, MAD1L1, MAD2L1, MAD2L1BP, MADCAM1, MADD, MAEA, MAEL, MAF, MAF1, MAFA, MAFB, MAFG, MAFK, MAGEA1,
MAGEA4, MAGEA8, MAGEB2, MAGEC1, MAGED1, MAGEF1, MAGEL2, MAGI1, MAGI2, MAGI3, MAGOH, MAGOHB, MAIP1, MAK, MAK16, MALSU1, MALT1, MAMDC4, MAML1, MAML2, MAML3, MAMSTR, MAN1A1, MAN1A2, MAN1B1,
MAN2A1, MAN2B2, MAN2C1, MANBAL, MANEA, MANEAL, MANF, MAP1A, MAP1B, MAP1LC3B, MAP2, MAP2K1, MAP2K2, MAP2K3, MAP2K4, MAP2K5, MAP2K6, MAP2K7, MAP3K1, MAP3K10, MAP3K11, MAP3K12, MAP3K13, MAP3K2, MAP3K20,
MAP3K3, MAP3K4, MAP3K5, MAP3K6, MAP3K7, MAP3K8, MAP3K9, MAP4, MAP4K1, MAP4K3, MAP4K4, MAP4K5, MAP7D1, MAPDA, MAPK1, MAPK10, MAPK14, MAPK1IP1L, MAPK3, MAPK6, MAPK7, MAPK8, MAPK8IP1, MAPK8IP3, MAPK9,
MAPKAP1, MAPKAPK2, MAPKAPK3, MAPKAPK5, MAPKBP1, MAPRE1, MAPRE2, MARCHF10, MARCHF2, MARCHF3, MARCHF4, MARCHF5, MARCHF6, MARCHF7, MARCHF8, MARCKSL1, MARK1, MARK2, MARK3, MARK4, MARS1, MARS2, MAST3, MASTL, MAT2A,
MATCAP1, MATCAP2, MATN3, MATR3, MAU2, MAVS, MAX, MAZ, MBD1, MBD2, MBD3, MBD3L1, MBD4, MBD5, MBD6, MBIP, MBLAC2, MBOAT1, MBOAT2, MBTD1, MBTPS1, MBTPS2, MCAM, MCAT, MCC,
MCCC1, MCEE, MCF2L2, MCFD2, MCIDAS, MCL1, MCM10, MCM3, MCM3AP, MCM4, MCM5, MCM6, MCM7, MCM8, MCM9, MCMBP, MCMDC2, MCOLN1, MCOLN2, MCPH1, MCRIP1, MCRIP2, MCRS1, MCTP1, MCTP2,
MCU, MCUB, MCUR1, MDFIC, MDGA2, MDH1, MDH1B, MDH2, MDM2, MDM4, MDN1, MDP1, ME1, ME2, MEAF6, MECR, MED1, MED10, MED11, MED12, MED12L, MED13, MED13L, MED14, MED15,
MED16, MED17, MED18, MED19, MED20, MED21, MED22, MED23, MED24, MED25, MED26, MED27, MED28, MED29, MED30, MED31, MED4, MED6, MED8, MED9, MEF2A, MEF2B, MEF2D, MEGF10, MEGF8,
MEGF9, MEIG1, MEIOSIN, MEIS1, MEIS3, MELK, MELTF, MEMO1, MEOX1, MEPCE, MEPE, MERTK, MESD, MESP1, MET, METAP1, METAP1D, METAP2, METRNL, METTL1, METTL13, METTL14, METTL15, METTL16, METTL17,
METTL18, METTL21A, METTL22, METTL23, METTL25, METTL25B, METTL26, METTL27, METTL2A, METTL2B, METTL3, METTL4, METTL5, METTL8, MEX3A, MEX3B, MFAP1, MFAP2, MFAP3, MFAP5, MFF, MFGE8, MFHAS1, MFN1, MFN2,
MFSD12, MFSD2A, MFSD6, MFSD8, MGA, MGAT1, MGAT2, MGAT4A, MGAT4B, MGAT5, MGAT5B, MGME1, MGMT, MGRN1, MGST1, MGST3, MIA3, MIB1, MIB2, MICAL3, MICALL1, MICALL2, MICB, MICOS10, MICOS10-NBL1,
MICU1, MICU2, MICU3, MIDN, MIEF2, MIEN1, MIER1, MIER2, MIF4GD, MIGA1, MIGA2, MIIP, MIMS1, MIMS2, MINDY1, MINDY2, MINDY3, MINK1, MINPP1, MIOS, MIOX, MIPEP, MIPOL1, MIS12, MIS18A,
MIS18BP1, MISFA, MISO1, MITD1, MITF, MIX23, MKI67, MKKS, MKLN1, MKNK1, MKNK2, MKRN2, MKRN3, MKS1, MLEC, MLF1, MLF2, MLH1, MLH3, MLLT1, MLLT10, MLLT3, MLLT6, MLST8, MLX,
MLXIP, MLYCD, MMACHC, MMADHC, MMD, MMP16, MMP17, MMP19, MMRN2, MMS19, MMS22L, MMUT, MN1, MNAT1, MND1, MNS1, MNT, MOAP1, MOB1A, MOB1B, MOB3B, MOB3C, MOB4, MOCOS, MOCS1,
MOCS2, MOCS3, MOGS, MON1A, MON1B, MON2, MORC2, MORC3, MORN1, MORN2, MORN4, MORN5, MOSPD1, MOSPD3, MOXD1, MPC1, MPC2, MPDU1, MPDZ, MPG, MPHOSPH10, MPHOSPH6, MPHOSPH8, MPI, MPLKIP,
MPND, MPO, MPP1, MPP3, MPP7, MPPE1, MPST, MR1, MRAP2, MRAS, MRC2, MRE11, MRFAP1, MRFAP1L1, MRGBP, MRI1, MRM2, MRM3, MROH1, MROH5, MROH8, MRPL1, MRPL10, MRPL11, MRPL12,
MRPL13, MRPL14, MRPL15, MRPL16, MRPL17, MRPL18, MRPL19, MRPL2, MRPL20, MRPL21, MRPL22, MRPL24, MRPL27, MRPL28, MRPL3, MRPL30, MRPL32, MRPL33, MRPL35, MRPL36, MRPL39, MRPL4, MRPL40, MRPL42, MRPL43,
MRPL44, MRPL46, MRPL47, MRPL48, MRPL49, MRPL50, MRPL51, MRPL52, MRPL54, MRPL55, MRPL57, MRPL58, MRPL9, MRPS10, MRPS11, MRPS12, MRPS14, MRPS15, MRPS16, MRPS17, MRPS18A, MRPS18C, MRPS2, MRPS21, MRPS23,
MRPS24, MRPS25, MRPS26, MRPS27, MRPS28, MRPS30, MRPS31, MRPS33, MRPS34, MRPS35, MRPS5, MRPS6, MRPS7, MRPS9, MRRF, MRS2, MRTFA, MRTFB, MRTO4, MS4A13, MSANTD2, MSANTD3, MSH2, MSH3, MSH4,
MSL1, MSL2, MSMO1, MSRB1, MSRB2, MSRB3, MST1, MSTO1, MSX1, MT1E, MT1X, MT2A, MTA1, MTA2, MTA3, MTAP, MTARC2, MTBP, MTCH1, MTCH2, MTCL1, MTCL2, MTDH, MTERF1, MTERF3,
MTERF4, MTF1, MTF2, MTFMT, MTFP1, MTFR1, MTFR2, MTG1, MTG2, MTHFD1, MTHFD1L, MTHFD2, MTHFD2L, MTHFS, MTHFSD, MTIF2, MTIF3, MTLN, MTMR10, MTMR12, MTMR14, MTMR2, MTMR3, MTMR4, MTMR9,
MTNAP1, MTO1, MTOR, MTPAP, MTPN, MTR, MTRES1, MTREX, MTRF1, MTRF1L, MTRFR, MTRNR2L1, MTRR, MTTP, MTUS1, MTX1, MTX2, MTX3, MUC1, MUC13, MUL1, MUS81, MUTYH, MVD, MVK,
MXD1, MXD3, MXD4, MYADM, MYB, MYBBP1A, MYBL1, MYBL2, MYBPC2, MYC, MYCBP2, MYCBPAP, MYCL, MYD88, MYDGF, MYEF2, MYEOV, MYG1, MYH10, MYL10, MYL12A, MYL12B, MYL5, MYL6, MYL6B,
MYL9, MYLIP, MYLK, MYNN, MYO18A, MYO18B, MYO19, MYO1D, MYO1E, MYO5A, MYO7A, MYO9A, MYO9B, MYORG, MYPOP, MYSM1, MZF1, MZT1, MZT2A, MZT2B, N4BP2, NAA15, NAA16, NAA25, NAA30,
NAA35, NAA40, NAA50, NAA60, NAA80, NAB2, NABP1, NABP2, NACA, NACC1, NACC2, NADK, NADK2, NAE1, NAF1, NAGA, NAGLU, NAGPA, NAIF1, NALF1, NANOS1, NANP, NANS, NAP1L2, NAP1L4,
NAP1L6P, NAPA, NAPB, NAPG, NARF, NARS1, NARS2, NASP, NAT10, NAT14, NAT9, NATD1, NAV2, NAXD, NAXE, NBAS, NBDY, NBEA, NBEAL1, NBEAL2, NBL1, NBN, NBPF1, NBR1, NCAM1,
NCAM2, NCAPD2, NCAPD3, NCAPG, NCAPG2, NCAPH, NCAPH2, NCBP1, NCBP2, NCBP2AS2, NCBP3, NCDN, NCEH1, NCK1, NCKAP1, NCKAP5L, NCLN, NCOA1, NCOA2, NCOA3, NCOA4, NCOA5, NCOA6, NCOA7, NCSTN,
NDC80, NDFIP1, NDFIP2, NDN, NDOR1, NDRG2, NDRG3, NDST1, NDST2, NDUFA10, NDUFA11, NDUFA12, NDUFA13, NDUFA2, NDUFA5, NDUFA7, NDUFA9, NDUFAB1, NDUFAF1, NDUFAF2, NDUFAF3, NDUFAF4, NDUFAF5, NDUFAF6, NDUFAF7,
NDUFAF8, NDUFB1, NDUFB10, NDUFB11, NDUFB3, NDUFB4, NDUFB5, NDUFB6, NDUFB7, NDUFB8, NDUFB9, NDUFC1, NDUFC2, NDUFC2-KCTD14, NDUFS1, NDUFS2, NDUFS3, NDUFS4, NDUFS5, NDUFS6, NDUFS7, NDUFS8, NDUFV2, NDUFV3, NECAB1,
NECAB3, NECAP2, NECTIN1, NECTIN2, NECTIN3, NEDD1, NEDD4, NEDD4L, NEDD8, NEDD8-MDP1, NEGR1, NEIL2, NEIL3, NEK1, NEK10, NEK11, NEK2, NEK4, NEK7, NEK8, NEK9, NELFA, NELFB, NELFCD, NEMF,
NEMP1, NEMP2, NENF, NEO1, NES, NET1, NETO1, NEU2, NEU3, NEURL1B, NEURL2, NEURL4, NEXN, NF1, NF2, NFATC2IP, NFE2, NFE2L1, NFE2L2, NFIB, NFIL3, NFKB1, NFKB2, NFKBIA, NFKBIB,
NFKBID, NFKBIZ, NFRKB, NFS1, NFU1, NFX1, NFXL1, NFYA, NFYB, NFYC, NGDN, NGEF, NGF, NGFR, NGLY1, NGRN, NHEJ1, NHERF1, NHLRC2, NHLRC3, NHSL1, NIBAN2, NICN1, NICOL1, NID1,
NIF3L1, NIFK, NIN, NINJ1, NINL, NIP7, NIPA1, NIPA2, NIPAL2, NIPAL3, NIPBL, NIPSNAP2, NIPSNAP3A, NIPSNAP3B, NISCH, NIT1, NIT2, NKAIN4, NKAP, NKAPD1, NKD1, NKIRAS1, NKRF, NKTR, NKX2-2,
NKX2-5, NKX3-1, NLE1, NLGN1, NLGN2, NLK, NLN, NLRC3, NLRC5, NLRP10, NLRP14, NLRP3, NME1, NME2, NME3, NME4, NME6, NME7, NMNAT1, NMRK1, NMT1, NMT2, NOA1, NOAZFP, NOB1,
NOC2L, NOC3L, NOC4L, NOCT, NOD1, NOG, NOL10, NOL11, NOL12, NOL3, NOL6, NOL7, NOL8, NOL9, NOLC1, NOM1, NONO, NOP10, NOP14, NOP16, NOP53, NOP56, NOP58, NOP9, NOPCHAP1,
NOS1AP, NOSIP, NOTCH1, NOVA1, NOVA2, NOXA1, NOXO1, NPAS2, NPAS3, NPAT, NPC1, NPC2, NPDC1, NPHP1, NPHP3, NPHP4, NPHS2, NPIPB2, NPL, NPLOC4, NPM3, NPR1, NPR2, NPRL2, NPRL3,
NPTXR, NPW, NQO1, NR1D1, NR1D2, NR1H2, NR1H3, NR2C2, NR2C2AP, NR2F1, NR2F6, NR3C1, NR3C2, NR4A2, NR4A3, NR6A1, NRAS, NRBF2, NRBP2, NRDC, NREP, NRF1, NRG1, NRIP3, NRSN2,
NRXN2, NSA2, NSD2, NSD3, NSDHL, NSFL1C, NSG2, NSL1, NSMAF, NSMCE1, NSMCE2, NSMCE4A, NSMF, NSUN2, NSUN3, NSUN5, NSUN6, NSUN7, NT5C, NT5C2, NT5C3A, NT5C3B, NT5DC1, NT5DC2, NT5DC3,
NT5M, NTAQ1, NTF3, NTHL1, NTM, NTMT1, NTN1, NTN4, NTPCR, NTRK1, NTRK2, NUAK1, NUAK2, NUB1, NUBP1, NUBP2, NUCB1, NUCB2, NUCKS1, NUDC, NUDCD1, NUDCD2, NUDCD3, NUDT1, NUDT11,
NUDT12, NUDT14, NUDT15, NUDT16, NUDT16L1, NUDT18, NUDT19, NUDT2, NUDT22, NUDT3, NUDT4, NUDT4B, NUDT5, NUDT6, NUDT8, NUDT9, NUF2, NUFIP1, NUFIP2, NUMA1, NUMB, NUMBL, NUP107, NUP133, NUP153,
NUP155, NUP160, NUP188, NUP205, NUP214, NUP37, NUP42, NUP43, NUP50, NUP54, NUP58, NUP62, NUP85, NUP88, NUP93, NUP98, NUPR1, NUS1, NUSAP1, NUTF2, NUTM1, NVL, NWD2, NXF1, NXNL2,
NXPE1, NXPE3, NXPH1, NXPH2, NXT1, NXT2, NYAP1, OAF, OAS3, OASL, OAT, OAZ1, OAZ2, OBI1, OCIAD1, OCIAD2, ODAD1, ODAD2, ODAD3, ODAD4, ODC1, ODF2L, ODR4, OFD1, OGA,
OGDH, OGDHL, OGFOD1, OGFOD2, OGFOD3, OGFR, OGFRL1, OGG1, OGT, OIP5, OLA1, OLFM3, OLIG1, OLIG2, OMA1, OPA1, OPHN1, OPRL1, OR13J1, OR2AJ1, OR3A2, OR4K2, ORAI1, ORAI2, ORAI3,
ORC1, ORC2, ORC3, ORC4, ORC5, ORC6, ORMDL1, ORMDL2, ORMDL3, OS9, OSBP, OSBPL11, OSBPL2, OSBPL6, OSBPL7, OSBPL8, OSBPL9, OSCP1, OSER1, OSGEP, OSGEPL1, OSGIN2, OSMR, OSR2, OST4,
OSTC, OSTF1, OTOP2, OTUB1, OTUD1, OTUD3, OTUD5, OTUD6B, OTUD7B, OTULIN, OTULINL, OVCA2, OVOL2, OXA1L, OXCT1, OXLD1, OXNAD1, OXSM, OXSR1, P2RY1, P3H1, P3H3, P3H4, P4HA1, P4HA2,
P4HA3, P4HB, P4HTM, PA2G4, PAAF1, PAAT, PABIR1, PABIR2, PABPC1, PABPC1L, PABPC4, PABPC4L, PABPN1, PACC1, PACS1, PACS2, PACSIN2, PACSIN3, PAF1, PAFAH1B1, PAFAH1B2, PAFAH2, PAG1, PAGE2, PAGR1,
PAICS, PAIP1, PAIP2, PAIP2B, PAK1IP1, PAK2, PAK4, PAK5, PALB2, PALD1, PALM2AKAP2, PALS1, PALS2, PAMR1, PAN2, PAN3, PANK1, PANK2, PANK3, PANK4, PANO1, PANX1, PANX2, PAOX, PAPOLA,
PAPOLB, PAPOLG, PAPSS1, PAPSS2, PAQR3, PAQR4, PARD3, PARD3B, PARD6A, PARD6B, PARG, PARK7, PARL, PARP1, PARP10, PARP11, PARP14, PARP2, PARP3, PARP4, PARP6, PARP8, PARP9, PARPBP, PARS2,
PASK, PATJ, PATL1, PATZ1, PAWR, PAXBP1, PAXIP1, PAXX, PBDC1, PBK, PBLD, PBRM1, PBX3, PBXIP1, PC, PCBD1, PCBD2, PCBP1, PCBP2, PCBP4, PCCA, PCCB, PCDH7, PCDH9, PCDHAC1,
PCDHAC2, PCDHGC3, PCED1B, PCF11, PCGF3, PCGF6, PCID2, PCIF1, PCLAF, PCLO, PCM1, PCMTD1, PCNA, PCNP, PCNT, PCNX1, PCNX2, PCNX3, PCNX4, PCOLCE2, PCSK4, PCSK5, PCSK7, PCTP, PCYOX1L,
PCYT1A, PCYT2, PDAP1, PDCD10, PDCD11, PDCD1LG2, PDCD2, PDCD2L, PDCD4, PDCD5, PDCD6, PDCD7, PDCL, PDCL3, PDE10A, PDE11A, PDE12, PDE3A, PDE6D, PDE7A, PDE8A, PDE8B, PDF, PDGFA, PDGFD,
PDGFRA, PDGFRB, PDHB, PDHX, PDIA3, PDIA4, PDIA5, PDIK1L, PDK4, PDLIM4, PDLIM5, PDLIM7, PDPK1, PDRG1, PDS5A, PDSS1, PDSS2, PDXK, PDXP, PDZD11, PDZD2, PDZD4, PDZD7, PDZD8, PDZK1IP1,
PDZRN3, PEA15, PEAK1, PEBP1, PEBP4, PEDS1, PEDS1-UBE2V1, PEF1, PEG10, PELI1, PELO, PELP1, PEMT, PEPD, PER1, PER2, PER3, PERCC1, PERP, PES1, PET100, PET117, PEX1, PEX11A, PEX12,
PEX13, PEX14, PEX16, PEX19, PEX26, PEX3, PEX39, PEX5L, PEX6, PEX7, PFDN1, PFDN2, PFDN4, PFDN5, PFKFB1, PFKFB3, PFKL, PFKM, PFN1, PFN4, PGAM1, PGAM5, PGAP1, PGAP2, PGAP3,
PGAP4, PGBD1, PGBD2, PGBD4, PGCKA1, PGD, PGGT1B, PGK1, PGLS, PGM1, PGM2, PGM2L1, PGP, PGPEP1, PGRMC1, PGS1, PHACTR2, PHACTR4, PHAF1, PHAX, PHB1, PHB2, PHC3, PHETA1, PHF12,
PHF13, PHF14, PHF2, PHF20, PHF20L1, PHF21A, PHF21B, PHF23, PHF3, PHF5A, PHF6, PHF7, PHGDH, PHIP, PHKA1, PHKA2, PHKB, PHKG1, PHKG2, PHLDA3, PHLPP1, PHOSPHO1, PHOSPHO2, PHPT1, PHTF1,
PHTF2, PHYH, PHYKPL, PI4K2A, PI4K2B, PI4KA, PI4KB, PIANP, PIAS1, PIAS4, PIBF1, PID1, PIDD1, PIERCE2, PIEZO1, PIEZO2, PIF1, PIGB, PIGBOS1, PIGC, PIGF, PIGG, PIGH, PIGK, PIGL,
PIGM, PIGN, PIGO, PIGT, PIGV, PIGW, PIGY, PIGZ, PIH1D1, PIH1D2, PIK3AP1, PIK3C2A, PIK3C2B, PIK3CA, PIK3CB, PIK3CD, PIK3R1, PIK3R2, PIK3R3, PIK3R4, PIKFYVE, PIM1, PIM3, PIMREG, PIN1,
PIN4, PINLYP, PINX1, PIP4K2A, PIP4K2C, PIP4P1, PIP4P2, PIP5K1A, PIP5K1B, PIP5K1C, PIP5KL1, PISD, PITHD1, PITPNA, PITPNB, PITPNM1, PITPNM2, PITX1, PIWIL4, PJA2, PJVK, PKD2, PKDCC, PKIA, PKIB,
PKIG, PKM, PKMYT1, PKN1, PKN2, PKN3, PKNOX1, PKP2, PKP4, PLA2G12A, PLA2G1B, PLA2G4A, PLA2G4B, PLA2R1, PLAA, PLAAT1, PLAG1, PLAGL1, PLAGL2, PLAU, PLAUR, PLBD2, PLCB2, PLCB3, PLCG1,
PLCXD2, PLD2, PLD3, PLD5, PLD6, PLEC, PLEK2, PLEKHA1, PLEKHA2, PLEKHA3, PLEKHA5, PLEKHB2, PLEKHF2, PLEKHG1, PLEKHG2, PLEKHG3, PLEKHH1, PLEKHH2, PLEKHH3, PLEKHJ1, PLEKHM2, PLEKHM3, PLEKHO2, PLGRKT, PLIN3,
PLK2, PLK3, PLK4, PLLP, PLOD2, PLP2, PLPBP, PLPP1, PLPP3, PLPP4, PLPP5, PLPP6, PLRG1, PLS1, PLS3, PLSCR1, PLSCR3, PLSCR4, PLXDC1, PLXDC2, PLXNA3, PLXNB2, PLXNB3, PM20D2, PMAIP1,
PMEL, PMF1, PMM1, PMM2, PMPCA, PMPCB, PMS1, PMS2, PMVK, PNCK, PNISR, PNKD, PNKP, PNMA1, PNN, PNO1, PNPLA3, PNPLA4, PNPLA6, PNPLA7, PNPLA8, PNPO, PNPT1, PNRC1, PNRC2,
POC1A, POC1B, POC5, POFUT1, POFUT2, POFUT4, POGK, POGLUT1, POGLUT2, POGLUT3, POGZ, POLA1, POLA2, POLB, POLD1, POLD3, POLDIP2, POLDIP3, POLE, POLE2, POLE3, POLE4, POLG, POLG2, POLH,
POLI, POLK, POLL, POLM, POLR1A, POLR1B, POLR1E, POLR1F, POLR1G, POLR2A, POLR2B, POLR2C, POLR2D, POLR2E, POLR2F, POLR2G, POLR2H, POLR2I, POLR2J, POLR2K, POLR2L, POLR2M, POLR3A, POLR3B, POLR3C,
POLR3D, POLR3E, POLR3F, POLR3GL, POLR3H, POLR3K, POLRMT, POM121, POMGNT1, POMGNT2, POMK, POMP, POMT2, PON2, POP1, POP5, POP7, POR, PORCN, POTEF, POU2F1, POU3F3, POU6F1, POU6F2, PPA2,
PPAN, PPARA, PPARD, PPAT, PPCDC, PPCS, PPDPF, PPFIA1, PPFIA3, PPFIA4, PPFIBP1, PPFIBP2, PPHLN1, PPIA, PPIB, PPIC, PPID, PPIE, PPIF, PPIG, PPIH, PPIL1, PPIL2, PPIL3, PPIL4,
PPIP5K2, PPM1B, PPM1D, PPM1E, PPM1F, PPM1G, PPM1L, PPM1M, PPME1, PPOX, PPP1CB, PPP1CC, PPP1R12A, PPP1R12B, PPP1R12C, PPP1R13B, PPP1R13L, PPP1R14B, PPP1R14C, PPP1R15A, PPP1R15B, PPP1R16A, PPP1R16B, PPP1R1C, PPP1R2,
PPP1R21, PPP1R35, PPP1R3C, PPP1R3D, PPP1R3F, PPP1R42, PPP1R8, PPP1R9B, PPP2CA, PPP2CB, PPP2R1A, PPP2R1B, PPP2R2A, PPP2R2D, PPP2R3A, PPP2R3C, PPP2R5A, PPP2R5B, PPP2R5C, PPP2R5D, PPP2R5E, PPP3CA, PPP3CB, PPP3CC, PPP4C,
PPP4R1, PPP4R2, PPP4R3A, PPP5C, PPP5D1P, PPP6C, PPP6R1, PPP6R2, PPP6R3, PPRC1, PPTC7, PPWD1, PQBP1, PRADC1, PRAF2, PRAG1, PRAME, PRCC, PRDM10, PRDM15, PRDM2, PRDM4, PRDM5, PRDX1, PRDX2,
PRDX3, PRDX5, PRDX6, PREB, PRELID1, PRELID2, PRELID3A, PRELID3B, PREP, PREPL, PREX1, PRH1, PRICKLE3, PRICKLE4, PRIM1, PRIMPOL, PRKAA1, PRKAA2, PRKAB1, PRKAB2, PRKACB, PRKAG1, PRKAR1A, PRKAR2A, PRKAR2B,
PRKCA, PRKCE, PRKCI, PRKCQ, PRKCSH, PRKD2, PRKD3, PRKDC, PRKN, PRKRA, PRM3, PRMT1, PRMT2, PRMT2IP, PRMT3, PRMT5, PRMT6, PRMT7, PRMT9, PRNP, PROKR1, PRORP, PROS1, PROSER1, PROSER2,
PROSER3, PRP4K, PRPF18, PRPF19, PRPF3, PRPF38A, PRPF38B, PRPF39, PRPF4, PRPF40A, PRPF40B, PRPF6, PRPS2, PRPSAP1, PRPSAP2, PRR11, PRR12, PRR13, PRR14, PRR14L, PRR16, PRR29, PRR3, PRR34, PRR4,
PRRC1, PRRC2A, PRRC2B, PRRC2C, PRRG2, PRRG4, PRSS27, PRSS35, PRSS51, PRTFDC1, PRXL2C, PSAP, PSAT1, PSCA, PSD3, PSD4, PSEN1, PSENEN, PSIP1, PSKH1, PSMA1, PSMA2, PSMA3, PSMA4, PSMA5,
PSMA7, PSMB1, PSMB2, PSMB4, PSMB5, PSMB6, PSMB7, PSMC1, PSMC3, PSMC3IP, PSMC4, PSMC5, PSMC6, PSMD1, PSMD11, PSMD12, PSMD13, PSMD14, PSMD2, PSMD3, PSMD4, PSMD5, PSMD6, PSMD7, PSMD8,
PSMD9, PSME2, PSME3, PSME3IP1, PSME4, PSMF1, PSMG1, PSMG2, PSMG3, PSMG4, PSORS1C1, PSPC1, PSPH, PSRC1, PSTK, PTAR1, PTBP1, PTBP2, PTBP3, PTCD1, PTCD2, PTCD3, PTCH1, PTCRA, PTDSS1,
PTDSS2, PTEN, PTER, PTGDR, PTGES2, PTGES3, PTGES3L, PTGFRN, PTGR2, PTGR3, PTGS2, PTK2, PTK2B, PTK6, PTMA, PTMS, PTOV1, PTP4A2, PTPA, PTPDC1, PTPMT1, PTPN1, PTPN11, PTPN12, PTPN13,
PTPN14, PTPN18, PTPN21, PTPN23, PTPN3, PTPN4, PTPN6, PTPN9, PTPRD, PTPRE, PTPRF, PTPRG, PTPRJ, PTPRM, PTPRU, PTPRZ1, PTRH2, PTRHD1, PTS, PTTG1, PTTG1IP, PTX3, PUDP, PUF60, PUM1,
PUM2, PUM3, PURA, PURB, PURG, PUS1, PUS3, PUS7, PUS7L, PUSL1, PVR, PWP1, PWWP2A, PWWP3A, PXDC1, PXK, PXMP2, PXN, PXT1, PYCR2, PYCR3, PYGB, PYGL, PYGM, PYGO1,
PYGO2, PYROXD1, PYROXD2, PYURF, PYY, QARS1, QDPR, QKI, QNG1, QPCTL, QRFPR, QRICH1, QRSL1, QSER1, QSOX1, QSOX2, QTMAN, QTRT1, R3HCC1, R3HCC1L, R3HDM1, R3HDM2, R3HDM4, RAB10, RAB11A,
RAB11FIP1, RAB11FIP2, RAB12, RAB18, RAB19, RAB1A, RAB1B, RAB20, RAB21, RAB22A, RAB23, RAB24, RAB27A, RAB28, RAB29, RAB2A, RAB2B, RAB30, RAB31, RAB32, RAB34, RAB35, RAB38, RAB39B, RAB3B,
RAB3C, RAB3GAP1, RAB3GAP2, RAB40C, RAB4A, RAB4B, RAB5A, RAB5C, RAB5IF, RAB6A, RAB7A, RAB8A, RAB8B, RAB9A, RABAC1, RABEP1, RABEP2, RABEPK, RABGAP1L, RABGEF1, RABGGTA, RABGGTB, RABIF, RABL2B, RABL3,
RABL6, RAC1, RACK1, RAD1, RAD21, RAD21L1, RAD23A, RAD23B, RAD51, RAD51AP1, RAD51AP2, RAD51B, RAD51C, RAD52, RAD54L, RAD9A, RAE1, RAET1G, RAET1L, RAF1, RAG1, RAI1, RAI14, RALA, RALB,
RALBP1, RALGAPA1, RALGAPA2, RALGAPB, RALGDS, RALGPS2, RALY, RAMAC, RAN, RANBP10, RANBP2, RANBP3, RANBP6, RANBP9, RANGAP1, RANGRF, RAP1A, RAP1B, RAP1GDS1, RAP2A, RAP2B, RAPGEF2, RAPGEF3, RAPGEF6, RAPH1,
RARA, RARG, RARS1, RARS2, RASA1, RASA2, RASA3, RASAL2, RASD2, RASEF, RASGEF1B, RASL11B, RASSF2, RASSF4, RASSF5, RASSF6, RASSF8, RAVER1, RAVER2, RB1, RBAK, RBBP4, RBBP5, RBBP7, RBBP9,
RBCK1, RBFA, RBFOX2, RBIS, RBKS, RBL1, RBM10, RBM11, RBM12, RBM12B, RBM14, RBM15, RBM15B, RBM17, RBM18, RBM19, RBM22, RBM25, RBM26, RBM27, RBM28, RBM3, RBM33, RBM34, RBM38
